Compound: VOGLIBOSE
Species: Homo sapiens
Database: Probes & Drugs

Targets (9):
- PDGFB (platelet derived growth factor subunit B): biochemical pActivity 6.43
- MAL12: biochemical pActivity 4.83
- GAA (alpha glucosidase): biochemical pActivity 5.25; cellular pActivity 7.16
- SI (sucrase-isomaltase): inhibitor; drug target
- MAL62: biochemical pActivity 4.83
- AGL (amylo-alpha-1,6-glucosidase and 4-alpha-glucanotransferase): biochemical pActivity 4.16
- MGAM2 (maltase-glucoamylase 2 (putative)): inhibitor; drug target
- MAL32: biochemical pActivity 4.83
- MGAM (maltase-glucoamylase): inhibitor; biochemical pActivity 5.89
